Organism: Homo sapiens
Source: Harmonizome dataset DISEASES Text-mining Gene-Disease Association Evidence Scores
Set type: disease
Association: gene-disease associations from automated text-mining of biomedical literature
Measurement: association by text-mining

Genes (574):
PRTN3, MPO, CD79A, CRP, CYCS, CD4, TNFRSF1B, CTSG, TNF, ICAM1, BPI, HLA-B, SELE, LTF, SERPINC1, VCAM1, ELANE, ITPKC, VWF, F2, IL6, F3, FCGR2A, SMUG1, ALB,
PROS1, AZU1, F5, THBD, CA8, CD68, MEFV, IL1B, SERPINA1, FCGR3B, C3, F8, SAG, TNFSF13B, LYZ, IL2RA, ABRA, LAMP2, PLG, IFNA1, HLA-C, ITGAM, CD177, CCL2, IL2,
CTLA4, ACE, RXRB, TRIM21, C5AR1, SELP, APOH, RNASE3, IL1RN, HLA-DRB1, ALPP, IL5, ALPG, HSPD1, ALPL, HLA-A, FN1, MICA, ITGA4, SELL, CXCL8, GPR31, HLA-E, MMP9, FOXP3,
PLAT, IL31RA, HSPG2, RBP3, KLRK1, PTPN22, HLA-DRB4, TLR4, CSF2, CEACAM8, HLA-DPB1, ADA2, S100A12, CCR5, CD52, CD80, IL4, IL10, TRIM39-RPP21, HP, TMEM9B, HPR, IL17A, F7, SZRD1,
PPP1R11, RNF39, S100A9, PNN, KIR2DL3, NLRC3, ITGAL, HMGB1, CD19, GALK2, CD226, TRIM39, USF2, CD83, TXK, SNRNP70, MCAM, OR3A2, OR10J5, HSP90AA1, ITGB2, TLR2, C1S, DYNLT1, CD86,
BLOC1S6, IL6R, ENO1, MTHFR, TGFB1, CD40, IL1A, MLLT1, HBA2, FIP1L1, STAT4, SERPINF2, PRF1, PPBP, RNASE2, C4A, FCGR2B, SERPING1, CCL3, MRAP, VEGFA, SOD2, KLRD1, CD34, DCXR,
CD276, TNFRSF1A, MMP2, CD69, CFP, NACAD, EPX, FCGR1A, CX3CL1, C5AR2, IL32, ATR, C1R, TLR9, CLEC6A, SH2D1A, MMP3, POMC, CXCL10, IL17D, ICAM3, HLA-DRB5, CX3CR1, IFNA2, CCL17,
CXCR3, HLA-DQB3, CCR7, PPIG, FCER1A, GOT1, GSAP, PF4, ESAM, GOT2, IL12RB2, AKAP7, REN, FCGR3A, CCR6, NELFCD, HBA1, NOD1, AVP, NCAM1, BLK, NT5C, PARVA, IFNB1, IVL,
HYLS1, FASLG, SERP1, DEF6, F2RL1, SERPINB1, CR1, CP, TSPO, PPP1R14C, HBE1, CD40LG, IGLJ3, TIMP1, LTA, MARS2, TREM1, HERC4, KIR3DL1, CAMP, IL12B, ALK, EDN1, DHODH, NBPF10,
LCN2, SERPINE1, NOS3, MBL2, NALF2, NAALADL2, FTH1, CCR2, F12, MTCH1, PCDHA10, RDH11, TIMP4, PTPRD, WIPF2, IL33, CAT, KLRC1, PIDD1, S100A8, PLSCR1, GZMB, PROCR, LNX1, GNS,
FLNC, CCL5, MSN, DEFB106B, KIR2DL1, LCA10, CD22, CLU, CD63, B2M, IFNG, FAM167A, MAG, TTR, GAS6, PDCD1, FCRLA, ADA, CD38, B3GAT1, SERPIND1, CADM1, RORC, CCL4, MIF,
FTL, ALLC, GPX5, AGER, RAB4B, GPX4, TNFRSF13C, PIGA, SAA1, KNG1, PTPN12, ANXA5, CD5, TPMT, PTPN11, CD27, GPX1, CXCL9, MICB, IRF5, THY1, ANGPT1, ATP12A, ATP4A, SEMA4B,
C4B, CASP3, CFI, NOD2, FCRL5, PIK3C2A, PELI1, HLA-F, HCG4P11, DLL1, LILRA2, DECR1, CSMD3, CSF3, PTPRC, GNRH1, CYP2C9, PRSS3, BCL2L13, IRF1, EDA, KLRC2, PABPC1, IGLV7-43, BNIPL,
STAT3, OR10K1, INS, HECA, IGSF6, PON1, KLF12, IRAK1, CD1B, CD209, PATE1, CAMK2D, RAET1E, LCK, MMP12, PLA2G1B, FBXL20, AIRE, IGHV4-39, PEPD, ABR, CCL21, TLR5, RIMS1, TUBGCP4,
GCNA, SCPEP1, NLRP7, SLC71A1, TIMM13, PTCRA, KLRB1, ITGAE, CLEC4C, VDAC2, EHF, CCL19, FSCN3, RING1, BANK1, FSCN2, TDG, TLR7, CCL22, VWA7, CNPY4, TCF12, SNRPA, A1BG, GATA3,
SULT2A1, MLN, TRAF5, SNX24, NOCT, NLRP14, APCS, NLRP1, FSCN1, CCL3L1, LY96, COTL1, SSRP1, VCL, CD58, TLR8, GRM5, TRAFD1, CSN1S1, CRYBB1, CRADD, BCAP31, JAG1, S100Z, SIGLEC8,
IGLL5, MBP, GRHL1, HLA-DOB, FBLIM1, SULT4A1, CD180, TBX21, CYTH1, NUMB, KCNN2, BAG6, KRT15, CCL13, RNF19B, IL17RB, BTNL2, NDUFS2, IL18, HLA-DQA1, DEFA1, DEFA1B, CCL4L2, CCL4L1, GHSR,
WNT10A, CMAHP, RPS8, RETN, TNNI3, GIMAP2, HSF2, IKBKE, BATF3, NACA, CLEC5A, SCD5, SMTN, MYD88, CDK5RAP3, SUPT20H, CD47, FPR3, DYNC1I2, HLA-DRB3, IL21R, ALG10, ABHD16A, IL18BP, EEA1,
GRIN3A, ELP2, VEGFD, NFAT5, DGKA, S100A13, PYCARD, COPB2, THEM4, TCTA, MT1H, ADM, ACKR3, CST3, LTBR, EHD1, PNKD, SP140, PRKCQ, ISG20, ERAP1, CHPF, CCL26, PCYT1A, SLC11A1,
SPEG, CD84, MMP24, CD5L, USP6, SLAMF6, NAT2, PMF1, XCL1, CXCL13, IL15, CD1C, BET1, FCF1, TGFBR3, MADCAM1, SIRPA, CXCR1, GIMAP1, SUMO4, VIPR2, C1orf174, CREG1, DDR1, PSAP,
HSH2D, TGFBR2, IFNE, IL5RA, TIRAP, TPTE, HNRNPL, PLAUR, SAA4, CLMP, COX8A, MMP1, S100A6, IKBKG, WDFY2, TNIP1, ERV3-1, MMEL1, IGHV3-9, FGR, PRRC2A, FSTL1, HLA-G, SLC22A4, SLC22A5,
HLA-DMA, STAT6, NOTCH1, HMOX1, IFITM3, GGT1, TGFB2, NPTXR, AMT, APOA1, CILK1, SEPTIN1, MSH5, PTGDR2, HAVCR1, MN1, SERPINA12, PLS3, BHLHE41, LSS, MMP28, TAB1, CEACAM1, MASP2, TPH2,
C1QB, SERPINA3, ULBP1, MS4A2, OPCML, TNFRSF18, PTPRN2, CSMD1, HPGDS, GIMAP4, CXCR2, IL12RB1, CD14, REV3L, LGALS9, ZFHX3, IL2RB, CCL7, CST4, TIMP2, NAAA, DAXX, SNORA29, PCP2

Set: vasculitis
A vascular disease that is characterized by inflammation of the blood vessels. (Human Disease Ontology, DOID_865)
